Organism: Homo sapiens
Source: Human Phenotype Ontology gene annotations

Genes in whose patients this phenotype was looked for and not seen (1):
- MFRP (membrane frizzled-related protein): nanophthalmos 2 (OMIM:609549, 0/5)

Further genes annotated to more specific terms (189):
SC5D TBC1D20 NHEJ1 MAFB KMT2D ADAMTS18 RFC2 CHN1 MAU2 RAB23 CRYBB2 FKBP14 BAZ1B BUD23 CTDP1 GMPPB HMGB3 NSD2 ANTXR1 SMC3 TFAP2A CENPF MPLKIP RBSN CLIP2
NDP CC2D2A COL4A1 RXYLT1 ERCC8 NELFA FKBP6 PAX6 B3GLCT BRD4 CPLX1 BEST1 GTF2H5 FZD4 PXDN LTBP2 EBP PLK4 CYP1B1 ACTB KRAS MED16 MAB21L2 MKS1 JAG1
RAI1 DPYD PLOD1 TMEM216 B9D1 RAB3GAP1 MED25 FGF3 PITX3 BMP4 CRPPA RAB3GAP2 CRYGC GTF2IRD2 GTF2E2 TMEM67 HDAC8 RAD21 TARS1 B3GALT6 LARGE1 B3GALNT2 CRYBB1 TMEM107 FOXL2
TEK FGFR2 ANK1 KIF11 TBX15 TCTN2 RPGRIP1L ERCC6 CRYGD RPGRIP1 SMC1A POMGNT2 SLC16A12 PRR12 TMEM231 TCTN1 TMEM270 BCOR SALL4 GNPTAB CSPP1 GTF2IRD1 OTX2 ERCC2 DNAJC30
UBE3B STX1A GORAB WNT3 CDH11 CTBP1 PORCN ERCC3 HMX1 ARL2 DAG1 MAPRE2 POMT2 MYOC NAA10 CARS1 COL11A1 EIF4H PPP2CA LETM1 POMK HSPG2 ZNF469 LIMK1 TBX4
RAB18 ELN TBL1XR1 TSHZ3 PYCR1 NIPBL TBL2 NHS FAAP100 RBP4 CHST14 GJA1 FGD1 RNF113A KDM6A CRYBA4 CHRDL1 PRDM5 TENM3 AARS1 GJA8 CRYAA MIR184 RSPO2 GTF2I
DBR1 MT-CYB POMT1 TBX22 TCTN3 KIFBP CEP290 VPS37D TUBB KCNMA1 LMX1B RECQL4 FBN1 PRSS56 MITF ZEB2 B4GAT1 KDM2B FANCB ACTG1 FKRP B9D2 MAF SH3PXD2B NCF1
FLI1 FOXE3 TXNDC15 ATOH7 CTCF FKTN NR6A1 METTL27 PIK3R1 PIGG TINF2 POMGNT1 TMEM237 PITX2

Phenotype: Abnormality of corneal size
Any abnormality of the size or morphology of the cornea.
Identifier: HP:0001120
Parent terms: is a Abnormal cornea morphology
Child terms with annotated genes: Microcornea (142); Megalocornea (56)
